# Redundant prepuce and phimosis/BXO

Organism: Homo sapiens
Source: Enrichr library PheWeb 2019
Set type: genes mapped to variants associated with a trait
Resource: http://pheweb.sph.umich.edu/

Genes (20):
- AC138647.1
- BEND7 (BEN domain containing 7)
- CDH18 (cadherin 18)
- CNTNAP2 (contactin associated protein 2)
- DGKB (diacylglycerol kinase beta)
- DPPA4 (developmental pluripotency associated 4)
- EPHB1 (EPH receptor B1)
- KCNJ6 (potassium inwardly rectifying channel subfamily J member 6)
- MAFB (MAF bZIP transcription factor B)
- MCPH1 (microcephalin 1)
- NLGN4X (neuroligin 4 X-linked)
- NLRP4 (NLR family pyrin domain containing 4)
- NUBPL (NUBP iron-sulfur cluster assembly factor, mitochondrial)
- RBFOX1 (RNA binding fox-1 homolog 1)
- RIPK2 (receptor interacting serine/threonine kinase 2)
- SEPHS1 (selenophosphate synthetase 1)
- SHISA3 (shisa family member 3)
- SLITRK6 (SLIT and NTRK like family member 6)
- TENM2 (teneurin transmembrane protein 2)
- TOP1 (DNA topoisomerase I)
